Organism: Homo sapiens
Source: Enrichr library Rummagene signatures
Set type: gene sets mined from supplementary tables of open-access papers
Resource: https://rummagene.com/

Labelled up (388):
ABCC3, ACTB, ACTG1, ACTR3, ADAR, AGPAT2, ANKRD11, ANXA2, ANXA2P2, ANXA3, AP1S1, APOE, APP, AQP3, ARHGAP29, ARID4B, ARL8A, ARPC2, ARPC3, ASAP1, ATF3, ATOX1, ATP11C, ATP1B1, ATP6V0E1,
ATP6V1D, ATP6V1G1, ATP9A, B4GALT1, BASP1, BATF, BID, BIK, BLOC1S4, BMP7, BRI3, BTG1, CALD1, CAMTA1, CAP1, CAPN1, CAPN2, CARD19, CAST, CAVIN1, CCN1, CCN2, CCNDBP1, CD24, CD59,
CD63, CD81, CD9, CDC42EP1, CDKN1A, CHMP3, CHMP4B, CHMP4BP1, CIB1, CKB, CLDN1, CLDN4, CLDN9, CLIC1, CLSTN1, CLTB, CLTC, CNN2, COL5A1, COMMD6, COX4I1, CRB3, CST3, CTSH, CYRIB,
CYTH2, DAAM1, DBN1, DBNDD1, DDAH2, DLGAP4, DLX2, DNAJC1, DNAJC22, DPP7, DSTN, DTNA, DUSP1, DYNC1H1, EDN1, EEF1A1, EEF1A1P5, EEF1D, EFHD1, EFHD2, EFR3B, EGFL7, EIF3H, EIF4A2, ELOB,
ENC1, EPHA2, ETHE1, FAAP20, FAM107B, FAM50A, FAM89B, FBXO2, FEZ2, FIS1, FKBP1A, FKBP1C, FLNA, FOSL2, FOXA1, FOXP1, FSCN1, FSTL3, FTH1, FTL, FXYD5, GDF15, GDI1, GIPC1, GLIPR2,
GMFB, GNAS, GNG5, GNG5B, GOLT1A, GPR87, GPRC5A, GUK1, GYG1, HBP1, HDAC7, HEBP2, HERC4, HOMER3, ID3, IDS, IFNGR2, ISG15, ISG20, ITGAV, ITGB1, ITGB1BP1, ITGB4, ITGB6, JAK1,
JOSD2, JPT1, JUN, JUNB, JUP, KDM5B, KIDINS220, KIF5C, KLC1, KLF6, KLHL24, KLHL36, KRABD5, KREMEN2, KRT17, KRT7, KRT80, KRT81, L1CAM, LACTB, LARP6, LEPROT, LGALS1, LGALS3, LIMD2,
LMO7, LMTK3, LRFN4, LTB, LUZP1, LYPD1, MACC1, MAP1LC3B, MAP1LC3B2, MAP4, MARCHF5, MARCKS, MARCKSL1, MBOAT2, MCL1, MDK, METRN, MFF, MFGE8, MGLL, MICALL2, MIMS2, MLXIP, MMD, MPG,
MSRB2, MTPN, MXD1, MXD4, MYH9, MYL12A, MYL12B, MYL6, MYO1B, NACC2, NAGK, NCF2, NCOA3, NFKBIA, NHSL3, NINJ1, NUAK1, NUAK2, NUDT14, OCIAD2, OPTN, ORAI2, PALLD, PAWR, PCSK1N,
PDLIM2, PDLIM7, PEDS1, PEDS1-UBE2V1, PFDN5, PFKFB3, PFN1, PGLS, PHLDA2, PIEZO1, PISD, PLAUR, PMEPA1, PNRC1, POLR2J, POLR2J2, POLR2J3, PPDPF, PPIC, PPP1R15B, PRSS23, PRSS8, PSAP, PTK6, PTPRK,
PTTG1IP, PXDN, PXN, PYCARD, QKI, RAB11FIP1, RAB1A, RAB22A, RAB32, RAB5B, RABAC1, RAC1, RASD1, RASSF7, RGS10, RHOC, RHOF, RMP64, RND3, RNF103-CHMP3, RPL11, RPL13A, RPL24, RPL26, RPL26L1,
RPL28, RPL32, RPL34, RPL39, RPLP1, RPS11, RPS12, RPS19, RRAS, RRBP1, RTL8A, RTL8B, RTL8C, RTN4, S100A10, S100A11, S100A13, S100A16, S100A2, S100A4, S100A6, SAT1, SBK1, SCAND1, SCN1B,
SDC3, SDSL, SEC14L1, SELENOM, SELENOS, SERPINB1, SESN2, SFN, SH3BGRL, SH3BGRL3, SKIL, SLC4A7, SMTN, SOX4, SPAG7, SPAG9, SPATA20, SPHK1, SPINT1, SQSTM1, SSR2, SSR4, STAT1, STK40, STMP1,
SVIL, SYF2, SYTL2, TACC1, TACSTD2, TAGLN, TANC2, TAX1BP3, TBCB, TCEA2, TCIM, TFPI2, TGFB2, TIMP1, TMEM132A, TMEM179B, TMEM40, TMEM59, TMEM9B, TMSB10, TMSB4X, TNFAIP1, TNFRSF12A, TPM1, TPM4,
TPT1, TPT1P8, TRAF3, TRAPPC1, TRAPPC3, TRIM16, TRIM16L, TRIM33, TRIM47, TRIO, TSPO, TTYH3, TUBA1A, UBA52, UBE2D1, UBE2E3, UBE2H, UBL5, UBTD1, UBXN1, UQCR11, USP9X, VAMP8, VAT1, VMP1,
WNT6, WSB2, YPEL2, YPEL5, YWHAZ, ZDHHC24, ZDHHC7, ZFAND3, ZFP36L1, ZFP36L2, ZNF217, ZNF467, ZYX

Gene list: PMC6718416-41467 2019 11721 MOESM5 ESM.xlsx-preAdapted RF up-Unnamed 0
Study: PMC6718416
